Organism: Mus musculus
Source: MSigDB 2026.2.Mm, Mammalian Phenotype Ontology

Members (302):
AA467197, Abcb4, Abhd12, Abhd16a, Abhd4, Abhd5, Abhd6, Abraxas2, Acacb, Acadl, Acadvl, Ace, Ace2, Acer1, Acot13, Acsl5, Acvrl1, Adap1, Adcy1, Adcy5, Adcy8, Adipor1, Agmo, Agpat1, Agtr1a,
Ahr, Aifm1, Akr1a1, Alb, Aldh2, Aldh3a2, Alpl, Ampd3, Angptl3, Angptl4, Angptl8, Ap3b1, Apoe, Arhgef10, Arsk, Asah1, Asl, Ass1, Atox1, Atp1a3, Atp6v1h, Atp7a, Atp8a2, Atpaf1, B4galt1,
BC004004, Bckdhb, Bcl3, Bcs1l, Bmal1, Bud23, Cacna1a, Cacna1s, Cacna2d2, Cat, Cbl, Ccs, Cd38, Cd8b1, Cda, Cdc25a, Cdk5rap1, Cebpb, Cldn12, Cln3, Cox7a2l, Cpeb2, Crim1, Cryba1, Csl,
Cspg4, Ctsc, Cyld, Cyp11b2, Cyp2a12, Cyp2c70, Cyp4f14, Dcaf11, Ddah1, Dgkd, Dhcr7, Dhrs3, Dhrs9, Dll1, Dmd, Dmp1, Drd3, Dsel, Emb, Emc10, Enam, Enpp1, Enpp7, Ethe1, Exoc6,
Fas, Fgf10, Fgf21, Fktn, Foxo6, Fshr, Fuca1, G0s2, Gad1, Galc, Galnt2, Galnt3, Gapdh, Gata5, Gba1, Gba2, Gch1, Gck, Gckr, Gde1, Gfm1, Glrx2, Gm15441, Gnas, Gnptab,
Gnptg, Gpc3, Gpd1, Gpi1, Gpt2, Gpx1, Gpx3, Gsdma3, Gt(ROSA)26Sor, Gzmb, H6pd, Hacd1, Hacl1, Hcfc1, Hck, Hgsnat, Hint2, Hprt1, Hsd11b1, Ifitm5, Ifnar1, Ihh, Il4, Il9, Inpp5a,
Jak1, Jak2, Kctd1, Kl, Klf15, Klhl3, Kmo, Lao1, Large1, Ldha, Lepr, Letm1, Lipe, Lmf1, Lox, Lpcat2, Lpin1, Lpin2, Lpin3, Lrp2, M6pr, Maf1, Map3k12, Map4k5, Mapk8,
Mapk9, Mdh1, Me1, Mga, Mgam, Mir144, Mir185, Mir451a, Mocs1, Mocs2, Mstn, Mthfs, Mvk, Myh6, Nat1, Nat8l, Ncf1, Ndufs4, Neu1, Nf1, Nfe2l2, Nkx2-5, Nos2, Nppa, Nqo1,
Nqo2, Nr3c1, Nr3c2, Omp, Opa1, Or2l13b, Or51e1, Otc, Otud3, Pah, Pank1, Pappa, Pde10a, Pde1a, Pde8a, Peds1, Pex7, Phkb, Piezo1, Pisd, Pklr, Plaat1, Plaat3, Pnliprp1, Pnp,
Pnpla2, Poldip2, Pomgnt1, Pomgnt2, Pon1, Pon2, Ppme1, Ppox, Ppp1r3a, Ppp1r3c, Prkca, Prop1, Prps1, Psap, Ptger1, Ptger2, Pus1, Pygl, Pzp, Qprt, Ret, Rgn, Rnase1, Rnf180, Rnf216,
Scarb2, Scd4, Scube3, Selenbp1, Serpina3c, Serpinb9, Serpine1, Sirt3, Slc12a1, Slc13a1, Slc16a2, Slc18a2, Slc25a19, Slc29a1, Slc2a1, Slc33a1, Slc5a2, Slc6a8, Slc9a6, Slk, Spindoc, Stim1, Surf1, Tent5a, Th,
Thap11, Thbd, Thra, Timp2, Tm4sf5, Tmbim1, Tnfaip2, Tnfrsf21, Tnn, Tpi1, Tpo, Tymp, Umod, Upp1, Uros, Uts2, Vamp8, Vav2, Vav3, Vdr, Vnn1, Wdr45, Wfdc1, Xirp2, Ywhaq,
Zbtb40, Zdhhc3

Gene list: MP_ABNORMAL_ENZYME_COENZYME_ACTIVITY
altered ability of any enzyme or their cofactors, to act as catalysts to induce chemical changes in other substances
Exact source: MP:0005584
